positive regulation of protein linear polyubiquitination
Homo sapiens, miEAA, miRPathDB GO Biological process mature

microRNAs (3):
hsa-miR-19b-3p, hsa-miR-19a-3p, hsa-miR-181a-5p
